# nucleobase transmembrane transporter activity

Organism: Escherichia coli K-12
Source: Gene Ontology annotations
Aspect: molecular function
Evidence codes: IEA electronic annotation

Enables the transfer of a nucleobase, any nitrogenous base that is a constituent of a nucleoside, nucleotide, or nucleic acidfrom one side of a membrane to the other.

Genes annotated directly: enables, IEA (10):
adeP, adeQ, ghxP, ghxQ, rutG, uacT, uraA, xanP, xanQ, ybbY

Further genes annotated to more specific terms (1):
codB

Identifier: GO:0015205
Parent terms: is a transmembrane transporter activity
Child terms with annotated genes: purine nucleobase transmembrane transporter activity (8); pyrimidine nucleobase transmembrane transporter activity (3); nucleobase:monoatomic cation symporter activity (2)
